Set: mitotic intra-S DNA damage checkpoint signaling
Species: Homo sapiens
Database: Harmonizome dataset GO Biological Process Annotations 2023
Description: A mitotic cell cycle checkpoint that slows DNA synthesis in response to DNA damage by the prevention of new origin firing and the stabilization of slow replication fork progression. (Gene Ontology, GO_0031573)
Link: http://amigo.geneontology.org/amigo/term/GO_0031573
Set type: biological process
Association: gene-biological process associations from curated gene annotations
Measurement: association by literature curation

Genes (15):
ATF2, CHEK2, EME1, EME2, FANCD2, HUS1, HUS1B, MDC1, MRE11, MUS81, NEK11, RAD17, RAD9A, RAD9B, TIPIN
